Organism: Homo sapiens
Source: Harmonizome dataset DISEASES Text-mining Gene-Disease Association Evidence Scores
Set type: disease
Association: gene-disease associations from automated text-mining of biomedical literature
Measurement: association by text-mining

Genes (25):
- BRCA1 (BRCA1 DNA repair associated)
- BRCA2 (BRCA2 DNA repair associated)
- MAMSTR (MEF2 activating motif and SAP domain containing transcriptional regulator)
- HSD17B2 (hydroxysteroid 17-beta dehydrogenase 2)
- HSD17B6 (hydroxysteroid 17-beta dehydrogenase 6)
- INSC (INSC spindle orientation adaptor protein)
- HSD17B1 (hydroxysteroid 17-beta dehydrogenase 1)
- TP53 (tumor protein p53)
- MLH1 (mutL homolog 1)
- MSH2 (mutS homolog 2)
- MSH6 (mutS homolog 6)
- IGFBP4 (insulin like growth factor binding protein 4)
- PRSS1 (serine protease 1)
- RAD51C (RAD51 paralog C)
- BARD1 (BRCA1 associated RING domain 1)
- NME1 (NME/NM23 nucleoside diphosphate kinase 1)
- PMS2 (PMS1 homolog 2, mismatch repair system component)
- BMPR1A (bone morphogenetic protein receptor type 1A)
- PALB2 (partner and localizer of BRCA2)
- CDKN2A (cyclin dependent kinase inhibitor 2A)
- NME1-NME2 (NME1-NME2 readthrough)
- NME2 (NME/NM23 nucleoside diphosphate kinase 2)
- CHEK2 (checkpoint kinase 2)
- GADD45A (growth arrest and DNA damage inducible alpha)
- ATM (ATM serine/threonine kinase)

Gene set: hereditary breast ovarian cancer
An autosomal dominant disease characterized by the higher than normal tendency to develop breast and ovarian cancers in genetically related families. (Human Disease Ontology, DOID_5683)
